Organism: Homo sapiens
Source: Probes & Drugs

Targets (5):
- DDR1 (discoidin domain receptor tyrosine kinase 1): inhibitor; biochemical pActivity 6.02
- FLT3 (fms related receptor tyrosine kinase 3): inhibitor; biochemical pActivity 5.99
- FLT4 (fms related receptor tyrosine kinase 4): inhibitor; biochemical pActivity 7.2
- JAK2 (Janus kinase 2): inhibitor; biochemical pActivity 6.33
- RET (ret proto-oncogene): inhibitor; biochemical pActivity 7.1

Compound: GW811603A
